Organism: Homo sapiens
Source: Harmonizome dataset Sanger Dependency Map Cancer Cell Line Proteomics
Set type: cell line
Association: gene-cell line associations by differential expression of genes across cell lines
Measurement: protein expression by mass spectrometry

Higher abundance (99):
ADAM9, ADGRG6, ALDH5A1, ANXA3, ANXA8, ANXA8L1, ARID1B, ARL6IP5, ATP6V0A2, BMP2K, C1orf198, C1orf52, CALD1, CALR, CDC50A, CEP55, CLCN7, CLIP2, CLTB, COBLL1, CPA4, CYBRD1, DAB2, DAG1, ECHDC3,
EEA1, EIF2B2, EZR, FSTL1, FTH1, FYCO1, GJA1, GLS, GLS2, GOLIM4, GOLPH3L, HLA-B, HLA-C, ICAM1, IFITM3, IL6ST, IRF2BP2, ITIH3, ITLN1, ITM2B, KDM1B, KRT20, LAMP1, LAMTOR5, LMBRD2,
MAP2K1, MAP4K4, MBD3, MPZL1, MRPL57, NELFCD, NHERF1, PALS1, PAWR, PI4K2A, PICALM, PLA2G15, PLXDC2, PNPLA6, PODXL, PRDX3, PSAP, PTGIS, PTTG1IP, QRSL1, RAB11FIP1, RAB32, RAB35, RAB5A, RAF1,
RDH10, RNF149, SCO1, SCP2, SDF4, SEMA5A, SERINC1, SH2D4A, SLC16A7, SLC20A2, SLC4A2, SOD2, SPATS2, SPECC1L, STEAP3, TAX1BP1, TEX264, TMEM59, TMLHE, TPM1, TSPAN3, UBXN4, UTRN, WFS1

Lower abundance (99):
ADO, AGFG1, ARFIP1, ARPC5L, BZW2, CASP7, CBLB, CCNB1, CEP131, CKAP2, CLDN12, CPSF3, CPSF4, CWC22, CWC27, CXorf38, DDX6, DDX60, DEGS1, DHFR, DRAP1, DUT, EDC3, EPB41L3, EXOSC9,
FARSB, GPALPP1, GSDMD, GTPBP3, HAUS7, INCENP, ITPA, KMT2A, LIPH, LOC100128898, LOC100422168, LRCH4, LRRC27, MCM2, MCM7, MEA1, METTL1, MIOS, MLLT1, MNX1, MVK, NCAPD2, NCBP2, NCOA5, NOP9,
NSMCE4A, NUCLEOLIN, OSGEP, PER1, PHAX, PNO1, POLR1B, POLR2E, POLR2F, PPIL4, PPP2R5D, PPP6R1, PRCC, PRKDC, PRR12, PSPH, PTK2, PVOP2, RAB24, RBBP5, RBMX2, RFC1, RFC3, RFC5, RPRD1A,
RRN3, SLC4A1AP, SRSF6, SSRP1, STAG1, SYVN1, TAB1, TAOK1, THOC3, TIMM21, TMA16, TOMM5, TRADD, TRIP4, TUBGCP2, TYK2, UBE2Z, UBQLN4, UIMC1, USP19, XPNPEP3, XRCC5, XRCC6, ZNF326

Set: NCI-H2803
cell line derived from lung (Klijn et al., Nat. Biotechnol., 2015)
Link: https://cellmodelpassports.sanger.ac.uk/passports/SIDM00309
